Structure: oral epithelium
Species: Danio rerio
Database: Alliance of Genome Resources curated wild-type expression
Description: The epithelium that lines the oral cavity.  The oral epithelium epithelial cells with many short microvilli as well as mucous cells, rodlet cells and taste buds.
Identifier: ZFA:0000816
Parent terms: is a epithelium; part of oral region
Aspect: zebrafish anatomy

Genes expressed here (35):
- acvr2aa (activin A receptor type 2Aa): (Larval:Day 4, RNA in situ) PMID:15977175
- acvr2ba (activin A receptor type 2Ba): (Larval:Day 4, RNA in situ) PMID:15977175
- agr1 (anterior gradient 1): (Larval:Day 5, RNA in situ) PMID:25630240
- ascl1a (achaete-scute family bHLH transcription factor 1a): (Hatching:Pec-fin, RNA in situ) PMID:21791527
- barx2 (BARX homeobox 2): (Larval:Protruding-mouth, RNA in situ) PMID:18590717
- bdnf (brain derived neurotrophic factor): (Adult, immunohistochemistry) PMID:35563087; (Larval:Day 4, immunohistochemistry) PMID:11600319; 1 more
- brip1 (BRCA1 interacting DNA helicase 1): (Larval:Protruding-mouth, RNA in situ) PMID:19101574
- brpf1 (bromodomain and PHD finger containing, 1): (Larval:Protruding-mouth, RNA in situ) PMID:18469222
- calb2b (calbindin 2b): (Larval:Protruding-mouth, immunohistochemistry) PMID:21791527; (Hatching:Pec-fin, immunohistochemistry) PMID:21791527
- ctnnd1 (catenin delta 1): (Larval:Day 4, RNA in situ) PMID:39179789
- dact2 (dishevelled binding antagonist of beta catenin 2): (Larval:Protruding-mouth, RNA in situ) PMID:39570288
- dlb (deltaB): (Hatching:Pec-fin, RNA in situ) PMID:21791527
- egr1 (early growth response 1): (Hatching:Long-pec, RNA in situ) PMID:23209659
- esrp1 (epithelial splicing regulatory protein 1): (Larval:Protruding-mouth, RNA in situ) PMID:33234718; (Larval:Day 4, RNA in situ) PMID:39179789; 1 more
- esrp2 (epithelial splicing regulatory protein 2): (Larval:Protruding-mouth, RNA in situ) PMID:33234718; (Hatching:Long-pec, RNA in situ) PMID:33234718
- etv4 (ETS variant transcription factor 4): (Hatching:Pec-fin, RNA in situ) PMID:21791527
- evplb (envoplakin b): (Larval:Protruding-mouth, RNA in situ); (Larval:Day 5, RNA in situ)
- fancg (FA complementation group G): (Larval:Protruding-mouth, RNA in situ) PMID:19101574
- fanci (FA complementation group I): (Larval:Protruding-mouth, RNA in situ) PMID:19101574
- fbxw11b (F-box and WD repeat domain containing 11b): (Larval:Day 4, RNA in situ) PMID:31402090
- foxe1 (forkhead box E1): (Larval:Protruding-mouth, RNA in situ) PMID:19488987; (Larval:Day 4, RNA in situ) PMID:25652407; 2 more
- frk (fyn related Src family tyrosine kinase): (Larval:Day 4, RNA in situ) PMID:36070195
- grem2b (gremlin 2, DAN family BMP antagonist b): (Larval:Protruding-mouth, RNA in situ) PMID:16921498
- irf6 (interferon regulatory factor 6): (Larval:Protruding-mouth, RNA in situ) PMID:39570288; (Larval:Protruding-mouth, RNA in situ) PMID:33234718; 1 more
- mir200a (microRNA 200a): (Hatching:Pec-fin, RNA in situ) PMID:21791527
- notch1a (notch receptor 1a): (Hatching:Pec-fin, RNA in situ) PMID:21791527
- pitx2 (paired-like homeodomain 2): (Larval:Day 4, RNA in situ) PMID:16831836; (Larval:Protruding-mouth, RNA in situ) PMID:16831836
- runx3 (RUNX family transcription factor 3): (Larval:Protruding-mouth, RNA in situ) PMID:17013873
- rxfp2l (relaxin family peptide receptor 2, like): (Larval:Protruding-mouth, RNA in situ) PMID:26173401
- shha (sonic hedgehog signaling molecule a): (Larval:Protruding-mouth, RNA in situ) PMID:16831836; (Larval:Day 4, RNA in situ) PMID:16831836; 1 more
- sox2 (SRY-box transcription factor 2): (Hatching:Pec-fin, RNA in situ) PMID:21791527; (Larval:Protruding-mouth, RNA in situ) PMID:21791527
- spint2 (serine peptidase inhibitor, Kunitz type, 2): (Larval:Day 4, RNA in situ) PMID:33826923
- wls (Wnt ligand secretion mediator): (Larval:Day 4, RNA in situ) PMID:27908786
- wnt5b (wingless-type MMTV integration site family, member 5b): (Larval:Day 4, RNA in situ) PMID:36070195; (Larval:Day 4, RNA in situ) PMID:27908786
- wnt9a (wingless-type MMTV integration site family, member 9A): (Larval:Day 4, RNA in situ) PMID:21093584; (Larval:Protruding-mouth, RNA in situ) PMID:21093584
